GOBP_NEURAL_CREST_CELL_DIFFERENTIATION
Mus musculus, MSigDB 2026.2.Mm, GO biological process

neural crest cell differentiation

Exact source: GO:0014033

Members (84):
Acvr1 Aldh1a2 Ankrd11 Arb2a Bmp4 Bmp7 Bmpr1a Cdc42 Cdh2 Cfl1 Cited2 Coro1c Cyp26a1 Cyp26c1 Dicer1 Edn1 Edn3 Ednra Ednrb Efnb1 Erbb4 Ext1 Fbxl17 Fgf15 Fn1
Folr1 Foxc1 Foxc2 Frzb Gbx2 Gdnf Gfap Gsc Hand2 Hes1 Hif1a Htr2b Isl1 Jag1 Kbtbd8 Kitl Klhl12 Lama5 Lrp6 Mapk1 Mapk3 Mef2c Mir452 Nolc1 Nrp1
Nrp2 Nrtn Otud5 Ovol2 Pax3 Pax6 Pdcd6 Pef1 Phactr4 Phox2b Pitx2 Radil Rdh10 Ret Sema3a Sema3c Sema3d Sema3f Sfrp1 Shh Six1 Smad4 Smo Snai2 Sox10
Sox8 Sox9 Tapt1 Tbx1 Tcof1 Tfap2a Twist1 Wnt10a Zeb2
